Set: cysteines
Species: Homo sapiens
Database: Harmonizome dataset GeneRIF Biological Term Annotations
Set type: biological term
Association: gene-biological term associations from literature-supported statements describing functions of genes
Measurement: association by literature curation

Genes (60):
ABCB1, AKAP5, ANGPT1, APP, ATOX1, CA7, CARD19, CBS, CCR6, CD4, CD81, CDH1, CERK, CFTR, CIAPIN1, COX17, EGLN1, ERO1A, FYB1, GPIHBP1, GSTP1, HAMP, HCCS, HMGB1, IKBKB,
IKBKG, IL31, IREB2, ITM2B, KCNJ4, KEAP1, MAPT, MME, MUC1, NR1D2, P4HB, PAX8, PLCB3, PTPRN, RAD50, RET, RNASE8, RYR1, SCO1, SLC12A2, SLC22A2, SNAP23, SRC, TARDBP, TEK,
TMX1, TMX2, TNC, TP53, TTN, TXN, TXNIP, VKORC1, VKORC1L1, VWF
